Dring-associated factors complex (DRAF)
Drosophila melanogaster, FlyBase gene groups

Identifier: FBgg0000298
Parent terms: subgroup of Chromatin modifying complexes (CHR-MOD-C); subgroup of Polycomb group complexes (PCG-C)

Members (3):
- Sce (Sex combs extra)
- Psc (Posterior sex combs)
- Kdm2 (Lysine demethylase 2)
